Organism: Homo sapiens
Source: KEA3, ARCHS4.coexp library
Content: genes co-expressed with the kinase across public RNA-seq samples

Co-expressed genes (300):
ZNF716 ZNF527 CYP27C1 TMC7 GABPB2 SLC26A8 SPATA6L IGHD1OR15-1B PCDHGA6 FAM9B NOS2P3 IGHD3OR15-3A GRM6 IGHD5-5 DISP2 TMEM68 IGHD4OR15-4B ABHD1 ZDHHC24 OR7D2 SCG5 MANSC1 AGO3 PPP5D1P IGHD3OR15-3B
MOGAT3 OTUD6A FAM227A CATSPERG MTFMT ZNF793 ZNF829 ZNF431 POLN PCDHGA3 EPPIN ACTG1P9 GEMIN6 CNR2 DCDC1 ZNF969P LINC02210 IFT22 IGHV1OR16-2 CFAP92 ZNF665 KCNV1 TSPAN10 TSPY21P CFAP221
PDCD6IPP2 F2RL3 PCDHA4 FAM221A TLCD2 NPFFR1 SLC14A2 BCL2L15 CYB5R5 ABCA9 DDX50P1 IGHD5OR15-5B CFAP69 CCDC150 SLC52A1 TAF8 ZNF674 ZNF843 IGHD4OR15-4A GIPR MAGI2 MTND4P30 ATP1A4 RHBG ZBTB3
GLB1L3 IGHD1-26 BNIP3P28 SSTR2 FER1L5 NPAP1 TRBD1 ZNF726 IGHD5OR15-5A LYRM7 IZUMO2 IGHD6-25 IGHD5-18 FBXO24 ABCB9 KIR3DX1 ETFBKMT TRDD2 TCF23 IGHD1OR15-1A IGHD6-19 CA5A CEACAM22P SDHAF4 ZIM3
KCTD19 ZNF99 PDE4C OPRD1 USHBP1 GSTO2 MS4A10 KCNK3 ZNF785 GSTT4 C5AR2 TRDD1 TMEM192 TFAP4 ACOT11 ZNF396 SLC1A6 RBM22P2 ANKS4B IGHD5-24 CHST12 CCDC30 AP1S3 FAAP24 ZNF556
ASPA DAPK2 PTGES3L SLC9A4 CATIP ZNF814 GLIPR1L2 ACBD7 HCAR1 HTN3 CHGB KRT42P ADGRD2 AP4S1 CFAP74 RNF222 FAM153CP IGHD4-4 ZBTB8A LRRD1 DRC8 KRTAP5-14P IDO2 ZNF383 CCDC122
SH2D3A GTF2IP7 IGHD1-14 ZNF568 ZNF490 MRPS17P1 HTN1 IGHD5-12 RPS6KA5 SMIM31 IGHD7-27 RAD51D TMEM236 PRXL2C TMEM266 TERB1 ZNF320 PCSK2 ZNF554 LRRC74B IGHD4-23 TRIM72 LRRC36 RPS6P20 CRPPA
OPA3 ZNF506 DAND5 SLC7A14 PLA2G4C DMC1 ACOXL TRIM60P10Y HAP1 NMNAT1 RGPD5 TCEANC2 ZNF70 AMD1P4 ASB18 MAS1 SLFN12L ZNF774 LYPD5 IGHVIII-22-2 PTGR2 NCMAP IGHD1-7 INGX PCDHB1
HYKK PDZD7 CABP4 IGHD1-20 PKD1L2 SLC51A ZBTB8B TMEM116 STMND1 MARVELD3 NMTRS-TGA3-1 GAPDHP39 ZNF835 ELOCP33 SLC36A2 HERC2P8 NXNL2 TSLIG3C OLA1P2 TRMT9B IGHD4-11 GYG2P1 HERC2P5 IGHD2-21 IGHD1-1
TRIM73 GALR1 KCNG4 TOGARAM2 CARD14 RDH13 STPG1 MTCO1P25 OLA1P3 S1PR2 PCDHGA8 ZNF713 LRRC57 ACKR2 IGHD6-6 GTF2IRD2 XKR5 XPNPEP3 WFDC1 PSPN FBXO48 RILPL1 ZNF8 IGHD4-17 FAM228B
TRDD3 PRSS27 MCF2L2 CYP3A43 KCNJ5 BCAS4 LETM2 P2RX5-TAX1BP3 ZNF385C CEP126 WTIP RNFT2 FBXW10 NICN1 PCBD2 MGAT4C LHFPL5 MDS2 MYCBPAP CLN3 ZNF382 CCNB3P1 ZNF891 PGBD4 HTRA4
KIF6 ZNF283 SACK1F EYS MRLN ZKSCAN3 SFXN2 FOXL2NB EFCAB12 TSPY16P TTR MPV17L CA5B BNIP3P37 SPIRE2 SEC14L6 SLC35E3 IGHD6-13 NUGGC GCG MORN3 TMEM213 PRR19 ZNF557 CNKSR3

Kinase: MAP3K15 (mitogen-activated protein kinase kinase kinase 15)
